Organism: Danio rerio
Source: Gene Ontology annotations
Aspect: cellular component
Evidence codes: IBA biological aspect of ancestor; IEA electronic annotation

Genes annotated directly (2):
- pigt (phosphatidylinositol glycan anchor biosynthesis, class T): part of, IEA
- gpaa1 (glycosylphosphatidylinositol anchor attachment 1): part of, IEA; IBA

GO term: GPI-anchor transamidase complex
An enzyme complex which in humans and yeast consists of at least five proteins; for example, the complex contains GAA1, GPI8, PIG-S, PIG-U, and PIG-T in human, and Gaa1p, Gab1p, Gpi8p, Gpi16p, and Gpi17p in yeast. Catalyzes the posttranslational attachment of the carboxy-terminus of a precursor protein to a GPI-anchor.
Identifier: GO:0042765
Synonyms: GPIT complex
Parent terms: is a caspase complex; is a membrane protein complex; is a endoplasmic reticulum protein-containing complex; is a transferase complex; part of endoplasmic reticulum membrane
